Organism: Rattus norvegicus
Source: Alliance of Genome Resources disease annotations
Evidence codes: IEA electronic annotation

Associated genes (1):
- Smpx: implicated via orthology, IEA based on SMPX (Hsa), Smpx (Mmu)

Disease: X-linked deafness 4
An X-linked nonsyndromic deafness characterized by progressive hearing loss with postlingual onset and earlier onset in males compared to females that has material basis in mutation in the SMPX gene on chromosome Xp22.12.
Identifier: DOID:0111735
Synonyms: Deafness, Nonsyndromic Sensorineural Progressive 6; DFN6; DFNX4; HEARING LOSS, X-LINKED 4; progressive X-linked deafness 6
Parent terms: is a X-linked nonsyndromic deafness
